Organism: Mus musculus
Source: Gene Ontology annotations
Aspect: biological process
Evidence codes: IEA electronic annotation; IMP mutant phenotype; ISO sequence orthology

Genes annotated directly (5):
- Cldn5 (claudin 5): involved in, IEA; ISO
- Ctnnb1 (catenin beta 1): acts upstream of or within, IMP PMID:25083995
- Lrp5 (low density lipoprotein receptor-related protein 5): acts upstream of or within, IMP PMID:25083995 | involved in, IEA
- Lrp6 (low density lipoprotein receptor-related protein 6): acts upstream of or within, IMP PMID:25083995 | involved in, IEA
- Ndp (Norrie disease (pseudoglioma) (human)): acts upstream of or within, IMP PMID:29654250

Shown not to apply (1):
- Mfsd2a (MFSD2 lysolipid transporter A, lysophospholipid): involved in, IMP PMID:27008858

GO term: establishment of blood-retinal barrier
Establishment of the barrier between the blood and the retina. The blood-retinal barrier is located at two levels, forming an outer barrier in the retinal pigment epithelium and an inner barrier in the endothelial membrane of the retinal vessels. Both these membranes have tight junctions of the 'nonleaky' type.
Identifier: GO:1990963
Synonyms: establishment of blood-retina barrier
Parent terms: is a cell development
